# Skin - Not Sun Exposed (Suprapubic) Female 50-59

Organism: Homo sapiens
Source: Enrichr library GTEx Tissues V8 2023
Set type: genes expressed above or below average in a tissue or tissue sample
Resource: https://gtexportal.org/home/

Up-regulated or higher (100):
KLC3 CTNNBIP1 SLC10A6 OVCH2 IFFO2 TFAP2C TNFRSF19 BNIPL AHNAK2 PLA2G4F GAN TNFRSF18 CLDN1 KRTDAP COL7A1 PERP NECTIN4 ANXA8L1 RAPGEFL1 THEM5 ZNF273 CYP27C1 ABCA12 ACVR2A CAPNS2
IL20RB STARD5 TINCR KRT80 C3orf52 TP63 IGFL2 WFDC5 IL20RA HR GATA3 VANGL2 PKP1 COL17A1 LYPD6B HS3ST6 HOPX PGLYRP4 ARHGEF19 KRT14 DMKN RORA IRF6 LIPK TMEM45A
SPTSSB NIPAL4 ADGRF4 LRIT2 CASP14 TFAP2A SDR42E1 EFNA3 GAL3ST4 PPP1R14C WNT16 SERPINB7 ETV3 LIPM XG IRX3 NKPD1 SYT8 KRT77 ADGRF2P TGM5 LY6G6C SACK1B CDHR1 DSP
KCNK7 PPP1R13L AADACL2 DEGS1 LGALSL WNT3 POU2F3 VAV3 LAMTOR4 MFSD2A KLF4 DLX5 EXPH5 ATP6V1C2 DSC3 KRT1 TOP6BL LAMB4 TNS4 LGALS7B BPIFC REEP4 GJB3 MYCL CCL27
